Organism: Homo sapiens
Source: DSigDB
Evidence: approved drug, PubChem bioassay activity

Targets (5):
- S1PR1 (sphingosine-1-phosphate receptor 1)
- S1PR4 (sphingosine-1-phosphate receptor 4)
- S1PR2 (sphingosine-1-phosphate receptor 2)
- S1PR5 (sphingosine-1-phosphate receptor 5)
- S1PR3 (sphingosine-1-phosphate receptor 3)

Compound: Fingolimod hydrochloride
